Organism: Homo sapiens
Source: Enrichr library PheWeb 2019
Set type: genes mapped to variants associated with a trait
Resource: http://pheweb.sph.umich.edu/

Genes (26):
- ACO1 (aconitase 1)
- ARHGAP18 (Rho GTPase activating protein 18)
- CCL11 (C-C motif chemokine ligand 11)
- CELF4 (CUGBP Elav-like family member 4)
- CITED2 (Cbp/p300 interacting transactivator with ED-rich tail 2)
- DACH1 (dachshund family transcription factor 1)
- DGKH (diacylglycerol kinase eta)
- EIF3A (eukaryotic translation initiation factor 3 subunit A)
- EYS (EGF-like photoreceptor maintenance factor)
- FCRL5 (Fc receptor like 5)
- GALR1 (galanin receptor 1)
- GAS7 (growth arrest specific 7)
- GORAB (golgin, RAB6 interacting)
- HAS2 (hyaluronan synthase 2)
- IGLV8-61 (immunoglobulin lambda variable 8-61)
- INPP4A (inositol polyphosphate-4-phosphatase type I A)
- ROR2 (ROR family WNT receptor 2)
- RP11-321F6.1
- SLC7A11 (solute carrier family 7 member 11)
- SLITRK2 (SLIT and NTRK like family member 2)
- SMAD1 (SMAD family member 1)
- TTLL8 (tubulin tyrosine ligase like 8)
- UMAD1 (UBAP1-MVB12-associated (UMA) domain containing 1)
- WWOX (WW domain containing oxidoreductase)
- ZBTB20 (zinc finger and BTB domain containing 20)
- ZFHX3 (zinc finger homeobox 3)

Gene list: Osteoporosis
